# REACTOME_CASP5_MEDIATED_SUBSTRATE_CLEAVAGE

Organism: Homo sapiens
Source: MSigDB 2026.2.Hs, Reactome pathways

CASP5-mediated substrate cleavage

Members (5):
CASP3, CASP5, GSDMD, IL18, IL1B

Exact source: R-HSA-9960525
